Organism: Mus musculus
Source: Gene Ontology annotations
Aspect: biological process
Evidence codes: IDA direct assay; IEA electronic annotation; IGI genetic interaction; IMP mutant phenotype; ISO sequence orthology; TAS traceable author statement

Genes annotated directly (20):
- Ankrd2 (ankyrin repeat domain 2): acts upstream of or within, TAS PMID:20227383 | involved in, IEA
- Pik3ca (phosphatidylinositol-4,5-bisphosphate 3-kinase catalytic subunit alpha): involved in, IMP PMID:30568254
- Nfkb1 (nuclear factor of kappa light polypeptide gene enhancer in B cells 1, p105): acts upstream of or within, IDA (occurs in diaphragm) PMID:20442316
- Dmd (dystrophin, muscular dystrophy): acts upstream of or within, IMP (occurs in skeletal muscle fiber) PMID:11882673; IMP (occurs in diaphragm) PMID:14718391
- Slc8a1 (solute carrier family 8 (sodium/calcium exchanger), member 1): involved in, ISO
- Raf1 (Raf1 proto-oncogene, serine/threonine kinase): acts upstream of or within, IMP (occurs in diaphragm) PMID:20442316
- Fos (Fos proto-oncogene, AP-1 transcription factor subunit): acts upstream of or within, IDA (occurs in diaphragm) PMID:20442316
- Ryr2 (ryanodine receptor 2, cardiac): involved in, IEA; ISO
- Gsn (gelsolin): involved in, IMP PMID:30568254
- Chuk (conserved helix-loop-helix ubiquitous kinase): acts upstream of or within, IMP (occurs in diaphragm) PMID:20442316
- Ddr2 (discoidin domain receptor family, member 2): involved in, IEA
- Gpi1 (glucose-6-phosphate isomerase 1): involved in, IEA
- Nfkbia (nuclear factor of kappa light polypeptide gene enhancer in B cells inhibitor, alpha): acts upstream of or within, IDA (occurs in diaphragm) PMID:20442316
- Edn1 (endothelin 1): involved in, IEA
- Rela (Rela proto-oncogene, NFKB subunit): acts upstream of or within, IDA (occurs in diaphragm) PMID:20442316
- Jun (Jun proto-oncogene, AP-1 transcription factor subunit): acts upstream of or within, IDA (occurs in diaphragm) PMID:20442316
- Ankrd23 (ankyrin repeat domain 23): acts upstream of or within, IGI with Ankrd1 (occurs in skeletal muscle fiber) PMID:17392382; IGI with Ankrd2 (occurs in skeletal muscle fiber) PMID:17392382 | involved in, IEA
- Ankrd1 (ankyrin repeat domain 1): involved in, IEA; ISO
- Slc9a1 (solute carrier family 9 (sodium/hydrogen exchanger), member 1): involved in, IEA; ISO
- Mapk14 (mitogen-activated protein kinase 14): acts upstream of or within, IMP (occurs in extensor digitorum longus) PMID:19403598

Further genes annotated to more specific terms (4):
- Cav3 (caveolin 3)
- Csrp3 (cysteine and glycine-rich protein 3)
- Tcap (titin-cap)
- Ttn (titin)

GO term: response to muscle stretch
Any process that results in a change in state or activity of a cell or an organism (in terms of movement, secretion, enzyme production, gene expression, etc.) as a result of a myofibril being extended beyond its slack length.
Identifier: GO:0035994
Parent terms: is a response to mechanical stimulus
Child terms with annotated genes: detection of muscle stretch (4)
